Organism: Mus musculus
Source: Enrichr library TargetScan microRNA 2017
Set type: predicted targets of a microRNA
Resource: http://www.targetscan.org/

Genes (1472):
2900026A02Rik, 6430548M08Rik, Abca8b, Abcc2, Dcc, Abcd2, Abcd3, Abhd13, Abhd17b, Abhd4, Abhd5, Abi2, Ablim1, Ablim2, Acbd4, Acbd5, Acp2, Acrv1, Acsl1, Acta2, Actr2, Acvr1, Acvr1b, Acvr1c, Acvrl1,
Adam12, Adam19, Adamts2, Adamts5, Adamts6, Adamtsl2, Adarb1, Adat2, Adcy1, Add2, Adgra1, Adgrf2, Adgrl1, Adi1, Adipor2, Adnp2, Adora2b, Adra2c, Adtrp, Aff2, Afg2a, Afg3l2, Aga, Agbl1, Agbl4,
Agfg1, Ago1, Ago3, Agpat5, Aif1l, Ak2, Ak5, Akap6, Aldh5a1, Aldoa, Alg9, Alkbh8, Aloxe3, Alpk3, Amer1, Amigo3, Ammecr1, Amotl1, Angpt1, Angpt2, Angptl1, Angptl2, Ankfy1, Ankib1, Ankrd29,
Ankrd50, Ano3, Ano5, Antxr2, Ap3m1, Aph1b, Aplf, Appbp2, AQP10, Arfip1, Arg2, Arhgap24, Arhgap31, Arhgap36, Arhgap40, Arhgef37, Arhgef6, Arid1b, Armc1, Armc7, Arnt, Arpp19, Arrdc3, Arrdc4, Asap3,
Asb14, Ascc3, Asf1a, Ash2l, Aspdh, Asph, Atg2b, Atp11c, Atp2b1, Atp5if1, Atp5pf, Atp6v1g2, Atp8b4, Atpsckmt, Auts2, Azin1, B3galnt2, B3gnt5, Bag4, Bag5, Bambi, Bank1, Baz2a, Bbip1, Bcat1,
Bccip, Bcl11b, Bcl2l1, Bcl2l2, Bcl7a, Bclaf3, Bcor, Bdnf, Becn1, Bend2, Bend4, Bend7, Birc6, Bltp3a, Bmp8a, Bmp8b, Bmpr1b, Bpnt2, Bptf, Brca2, Brwd1, Brwd3, Btbd3, C10ORF76, C10ORF95,
C11ORF45, C11ORF80, C11ORF86, C15ORF39, C15ORF53, C15ORF65, C17ORF102, C18ORF54, C1galt1, C2cd2, C2cd3, C2ORF69, C2ORF88, C3ORF70, C5ar1, C5ar2, C5ORF24, C5ORF51, C5ORF64, C7, C8ORF34, C8ORF46, Ca1, Ca12, Cab39,
Cabp4, Cacna1e, Cacnb4, Cacul1, Cacybp, Cadm3, Calcrl, Cald1, Calm1, Calm2, Calu, Camk1g, Camsap1, Camsap2, Cand1, Capn7, Caprin1, Carns1, Cask, Caskin1, Cbfa2t2, Ccar2, Ccdc127, Ccdc141, Ccdc32,
Ccm2l, Ccnyl1, Ccp110, Cd109, Cd1d1, Cd59a, Cd70, Cd84, Cd8a, Cd93, Cdc14b, Cdc42, Cdc42bpa, Cdc42se2, Cdc50b, Cdc73, Cdh10, Cdk14, Cdk17, Cdk6, Cdkl4, Cdr2l, Cds2, Celf4, Celf6,
Celsr1, Cep120, Cep170b, Cep44, Cep57, Cerk, Cers2, Cers5, Cert1, Cfap77, Cgn, Chdh, Chga, Chic1, Chm, Chrna2, Chrna3, Chrna5, Chst1, Chst15, Chsy3, Cilk1, Cimap3, Cipc, Cisd2,
Cish, Ckap5, Clasp1, Clcn6, Clec12b, Clec16a, Clec2l, Clic5, CLLU1, Clmn, Cln6, Clstn3, Cltb, Cmtm3, Cnga3, Cnot2, Cnot4, Cnst, Cntnap4, Coa5, Cog5, Col17a1, Col19a1, Col6a6, Colq,
Commd9, Coro7, Cox11, Cp, Cplx2, Cpne2, Cpne8, Cpsf6, Cpsf7, Creb1, Crebrf, Crebzf, Crhr1, Crim1, Crtam, Crtap, Csmd1, Cspg4, Cstf2t, CT62, Ctdspl, Ctps1, Ctso, Ctxn3, Cux2,
Cx3cr1, CXORF21, Cyb561d2, Cyb5d1, Cybrd1, CYHR1, Cyp1b1, Cyp2s1, Cyp46a1, Cyria, D130043K22Rik, Dab2, Dagla, Dapp1, DAZ1, DAZ2, DAZ3, DAZ4, Dazl, Dbt, Dbx2, Dcaf10, Dcaf12, Dcaf17, Dcaf7,
Dclk1, Dclre1c, Dcstamp, Dctn4, Dcun1d3, Dcx, Ddr2, Ddx1, Ddx19b, Ddx3y, Ddx6, Decr1, Def6, Def8, Dennd4b, Dennd4c, Dennd6a, Disc1, Dll1, Dmd, Dnah5, Dnaja4, Dnajc6, Dnm1l, Dok6,
Dph6, Dph7, Drc8, Dstn, Dtna, Dusp4, Dynap, Dynlt3, Eaf1, Eda, Eea1, Efnb3, Efr3b, Egfr, Ehd3, Eif2ak3, Eif4e, Eif4e3, Eif5a2, Elac2, Elf2, Eloc, Elovl2, Emc4, Emcn,
Eml4, Enam, Endou, Eng, Entpd1, Entpd6, Nbl1, Epdr1, Epha5, Ephb3, Erc1, Erc2, Ermp1, Erp44, Esr1, Esrrg, Etaa1, Etf1, Etv6, Exoc5, Exph5, Ext1, Eya1, Eya3, F8,
Fads1, Fads2, Fam117a, Fam124a, FAM133A, Fam13b, Fam13c, Fam177a, Fam180a, Fam199x, Fam20a, Fam217b, Fam219a, Fam53c, Fasl, Fbn1, Fbrsl1, Fbxl16, Fbxl2, Fbxl20, Fbxl7, Fbxo28, Fbxo30, Fbxo41, Fbxo46,
Fbxo8, Fermt2, Fgf14, Fgf17, Fgf7, Fgfrl1, Fgl2, Flg2, Flt1, Flt3l, Fmn1, Fmnl3, Fnip1, Foxd1, Foxj2, Foxl1, Foxn1, Foxn3, Foxo3, Fras1, Fstl1, Ftsj1, Fundc2, Fut9, Fxr1,
Fyttd1, Fzd4, G3bp2, G6pc1, Gabra4, Gabrb3, Gabrg1, Gal3st3, Galk2, Galp, Gan, Gapt, Gata4, Gatad2b, Gcdh, Gch1, Gcn1, Gcsam, Gdap2, Gfra1, Ghr, Ghrh, Ghsr, Gins3, Gins4,
Gjb4, Glce, Gli3, Glipr1, Glod4, Glt8d2, Gna12, Gna13, Gnptab, Gnrhr, Golgb1, Gpam, Gpank1, Gpatch11, Gpatch2, Gpd1l, Gphn, Gpm6a, Gpr12, Gpr179, Gpr26, Gpr82, Gprc5a, Gprc5b, Gprin3,
Gpsm3, Gpx3, Grb10, Grem1, Gria4, Grik3, Grin2a, Grin3a, Grpel1, Gspt1, Gstcd, Gstt1, Gusb, Hbs1l, Hcn3, Hdac4, Heca, Hecw2, Helz, Hephl1, Hexim1, Hfe, Hhat, Hipk2, Hk3,
Hmgb1, Hmgb2, Hmgn5, Hnrnpa2b1, Cpd, Hoxa9, Hoxc6, Hoxc8, Hs3st3b1, Hs6st3, Hsdl2, Hspa12a, Htr1f, Htr2c, Htt, Hunk, Hydin, Iapp, Ice2, Icosl, Ide, Ift54, Ift70b, Igf1r, Igf2bp1,
Igfbp5, Igsf11, Igsf3, Ikbip, Ikzf2, Il17d, Il17ra, Il18bp, Il6st, Inka2, Insr, Ints6, Ip6k1, Irf2bp2, Isca1, ISOC2, Itga1, Itga2, Itih3, Itk, Itpa, Itprip, Itpripl2, Ivl, Iyd,
Jade2, Jph1, Kansl1l, Katnal1, Kbtbd12, Kbtbd3, Kbtbd8, Kcmf1, Kcnab1, Kcnd2, Kcnj9, Kcnk10, Kcnk4, Kcnmb2, Kcnq3, Kcnq5, Kcnt1, Kctd12, Kctd16, Kctd2, Kdm5a, Kdm5b, KIAA0408, KIAA0586, KIAA0825,
KIAA1257, Kif24, Kif2a, KIF4A, Kitl, Klc1, Klf3, Klf6, Klhdc7a, Klhl24, Klhl31, Klhl4, Klhl5, Kmt2c, Knstrn, Kpna1, Kpna4, Krr1, Krt16, Krt79, Krt82, KRTAP9-9, Kynu, Lacc1, Lactb2,
Lair1, Lamb3, Lamp2, Lancl2, Lancl3, Laptm5, Larp1b, Lats2, Lce1m, Lcmt2, Lcor, Lcorl, Lcp2, Ldlrad4, Lep, Lepr, Lgals8, Lgalsl, Lgi2, Lgr6, Lgsn, Lhfpl3, Limd2, Lin28b, Lin9,
Lman1, Lmln, Lmo4, Lpgat1, Lpp, Lratd2, Lrguk, Lrit2, Lrp1, Lrrc28, Lrrn1, Lrrn4cl, Lrrtm2, Lsm14a, Lta, Luzp1, Lztfl1, Maf, Maml2, Man2a2, Manea, Map2, Map2k3, Map3k9, Map6,
Map7d3, Mapkapk2, Marchf1, Masp1, Matn3, Mavs, Mbd4, Mblac2, Mbnl1, Mbnl3, Mboat1, Mcc, Mcf2l, Mcfd2, Mcm8, Mctp2, Mcu, Med13l, Med26, Med4, Mef2a, Memo1, Mesd, Hgf, METTL2A,
METTL2B, Mex3a, Mgll, Mia3, Mical3, Mid2, Mief1, Mindy2, Mitf, Mkx, Mlxipl, Mmaa, Mnmip1, Moap1, Mob3b, Mob3c, Mobp, Morc3, Mpped2, Mpv17, Mr1, Mrgpre, Mrpl17, Mrps18c, Mrps7,
Mrtfb, Msl2, Msrb3, Mstn, MT2A, Mt3, Mtcl3, Mtfmt, Mtmr10, Mtmr12, Mtmr7, Mtmr9, Mtnr1b, Mtss2, Mtx3, Muc5b, Mxd4, Myb, Mycbp, Myct1, Myef2, Myh15, Myocd, Myom3, Myot,
Myoz2, Myrf, Mysm1, N4bp1, Naaladl2, Nab1, Naif1, Naip1, Nampt, Nars2, Natd1, Ncam1, Ncbp1, Ncor1, Ndc1, Ndfip1, Ndor1, Ndrg2, Ndrg4, Ndufa9, Necab1, Nek7, Neto1, Neurod6, Nfia,
Nfix, Nfkbie, Ngdn, Nhlrc3, Nipal4, Nkd1, Nkiras2, Nlk, Nln, Nlrc5, Nme8, Noxred1, Npr3, Npy2r, Nr3c2, Nr4a3, Nrep, Nrg2, Nrip1, Nrk, Nrxn1, Nsd2, Nsun4, Nt5c2, Nt5e,
Nt5m, Ntm, Ntrk2, Nudt10, Nudt12, Nudt19, Nup35, Nxt2, Obi1, Ogn, Olig1, Onecut2, Oosp2, Opn5, Oprl1, Or13a1, Orc4, Ormdl1, Osbpl8, Otub2, Otud6b, Pabpc4l, Pah, Paip2, Pakap,
Pals1, Panx2, Papola, Pappa, Paqr7, Pard6g, Parp16, Parp8, Pax8, Pcdh11x, PCDH11Y, Pcdh18, Pcdh9, Pcdha1, Pcdha10, Pcdha11, Pcdha12, Pcdha2, Pcdha3, Pcdha4, Pcdha5, Pcdha6, Pcdha7, Pcdha8, Pcdha9,
Pcdhac1, Pcdhac2, Pcdhb13, Pcdhga1, Pcdhga10, Pcdhga11, Pcdhga12, Pcdhga2, Pcdhga3, Pcdhga4, Pcdhga5, Pcdhga6, Pcdhga7, Pcdhga8, Pcdhga9, Pcdhgb1, Pcdhgb2, PCDHGB3, Pcdhgb4, Pcdhgb5, Pcdhgb6, Pcdhgb7, Pcdhgc3, Pcdhgc4, Pcdhgc5,
Pclo, Pcmtd1, Pcnp, Pcnx3, Pcp4l1, Pcsk5, Pcsk6, Pdcd7, Pde2a, Pde3b, Pde5a, Pde6b, Pde7a, Pde8a, Pdgfd, Pdik1l, Pds5a, Peak1, Pex2, Pfdn1, Pfkfb2, Pfkfb3, Pgam1, Pgm5, Pgrmc1,
Phf24, Phf6, Phip, Phkb, Phldb2, Phlpp2, Pi4k2a, Pid1, Pkhd1, Pkia, Pla1a, Pla2g12a, Pla2g4c, Plaat5, Plat, Plcl2, Plcxd3, Plekha4, Plekha7, Plekhg1, Plpp3, Plpp6, Plxna2, Plxna4, Plxnc1,
Pnma8a, Pnrc2, Pofut2, Pogk, Poli, Polr3a, Polr3b, Pomc, Porcn, Pot1a, Pou2f1, Pou2f2, Pou3f2, Ppara, Ppargc1a, Ppie, Ppm1a, Ppm1b, Ppm1h, Ppp1r12b, Ppp1r1a, Ppp1r3c, Ppp2r3a, Ppp3r1, Ppp3r2,
Prelp, Prepl, Prickle2, Prima1, Prkaa1, Prkaa2, Prkab2, Prkar1b, Prkar2b, Prkch, Prkg1, Prlr, Prmt8, Proser1, Prpf40a, Prr9, Prrg1, Prrx1, Psmd9, Psme4, Psmf1, Pstpip2, Ptar1, Pten, Ptger3,
Ptgfr, Ptgfrn, Ptgr2, Ptgr3, Ptgs1, Ptp4a1, Ptpa, Ptpn11, Ptprm, Ptprn2, Pum3, Pura, Purb, Pus10, Pus7l, Qki, Qser1, Qtrt2, Rab11a, Rab11fip2, Rab26, Rab2a, Rab31, Rab39b, Rab3b,
Rab5b, Rab6a, Rab6b, Rab9b, Rad51b, Rai1, Ralb, Ralgapa2, Ranbp10, Rap1gap2, Rap2c, Rarb, Rassf1, Rassf8, Rb1, Rbak, Rbm12b1, Rbm18, Rbms3, Rbmx, Rcsd1, Rcvrn, Reck, REG1A, REG1B,
Rere, Rest, Rfxank, Rgs6, Rhob, Rhod, Ric3, Ric8a, Rimbp2, Rimkla, Rimklb, Riox2, Rlim, Rmdn1, Rnf11, Rnf146, Rnf152, Rnf19a, Rnf215, Rnf222, Rnf4, Rnf43, Rnmt, Rogdi, Ropn1,
ROPN1B, Rora, Rpl22, Rprd1a, Rps5, Rps6kb1, Rrm2b, Rtkn2, Rtl4, Rubcn, Rufy2, Rundc3b, Runx3, S100a3, Cabp1, Samd12, Samd4, Samd5, Sash1, Sash3, Sbf1, Sbk3, Scaf11, Cd36, Scarb2,
Scml1, Scml2, Scn1a, Scn3a, Scrn1, Sdc3, Sdhaf4, Sdhc, Sdr16c5, Sec14l1, Sec14l2, Sec24a, Sec61a2, Seh1l, Selenok, Senp1, Senp6, Septin12, Septin3, Serbp1, SERPINB4, Setbp1, Setd5, Setd6, Setd7,
Sfmbt2, Sft2d3, Sgk1, Sgo1, Sh3bgrl2, Sh3bp2, Sh3bp5, Sh3d19, Sh3pxd2a, Sh3tc2, Shc3, Shc4, Shoc2, Shroom1, Shroom4, Siah2, Siah3, Sidt1, Sim2, Sipa1l3, Six1, Six4, Ski, Slain1, Slain2,
Slamf6, Slamf8, Slc16a1, Slc16a7, Slc17a6, Slc1a2, Slc1a4, Slc1a7, Slc22a2, Slc22a4, Slc23a1, Slc24a3, Slc25a27, Slc25a4, Slc25a53, SLC2A14, Slc2a3, Slc33a1, Slc34a2, SLC35E2B, Slc38a2, Slc38a4, Slc39a10, Slc39a14, Slc44a5,
Slc46a2, Slc5a7, Slc6a14, Slc6a8, Slc7a11, Slc7a14, Slitrk4, Smarcc1, Smchd1, Smco4, Smg1, Smim12, Smurf1, Snap25, Snapc3, Snca, SNHG28, Sntn, Snx27, Snx29, Snx7, Socs4, Sorbs2, Sorbs3, Sorcs2,
Sorcs3, Sox11, Sox12, Sox6, Sp3, Spast, Spata6, SPATA8, Spats2l, Spef2, Spin1, Spink6, Spns2, Spon1, Spon2, Spryd4, Sptb, Srgap1, Srgap2, Srgap3, Srpk1, Srrm1, Srrm4, Srsf1, Srsf12,
Srsf3, Ssh1, Ssh2, Sstr2, St18, St3gal1, St8sia4, St8sia5, Stam, Stap1, Stard7, Stat1, Stk16, Strip2, Strn, Stx17, Stx1b, Sub1, Supt7l, Svopl, Sync, Syncrip, Syngr3, Synj1, Synpo2,
Synrg, Syt13, Syt14, Syt2, Syvn1, Tab1, Tab3, Tacc1, Tal1, Tanc1, Tapt1, Tax1bp3, Tbc1d2b, Tbc1d5, Tbl1xr1, Tbx10, Tcf21, Tcf7, Tcl1, Tdrkh, Tead1, Teddm1a, Tenm4, Tent2, Tent4b,
Tet1, Tex2, Tfb1m, Tfcp2, Tgfa, Tgfbr1, Tgm5, Tgoln2, Thbs4, Themis, Thsd4, Thumpd3, Tia1, Tial1, Tiprl, Tktl1, Tln2, Tlr5, Tlr7, Tmbim1, Tmed5, Tmem119, Tmem132d, Tmem144, Tmem165,
Tmem170b, Tmem18, Tmem185b, Tmem19, Tmem200b, Tmem220, Tmem229b, Tmem237, Tmem245, Tmem25, Tmem26, Tmem44, Tmem64, Tmem68, Tmem74, Tmod1, Tmtc4, Tmub2, Tnf, Tnfaip3, Tnfrsf19, Tnfrsf8, Tnfsf12, Tnfsf13b, Tnfsf15,
Tnk2, Tnks, Tnr, Tnrc6b, Tnrc6c, Tns4, Tomm20, Tor1b, Tpm4, Tpmt, Tppp, Traf5, Trak2, Tram2, Trdn, Trerf1, Trhde, Trim25, Trim33, Trim34a, Trim35, Trim6, TRIM6-TRIM34, Trim62, Trim67,
Trim9, Triobp, Trmt10a, Trp53inp1, Trp53inp2, Trpa1, Trpm3, Trpm4, Trpv6, Tshr, Tshz1, Tsnax, Tspan2, Tspyl1, Ttbk1, Ttc12, Ttc4, Ttc9, Ttpa, Ttpal, Tube1, Tulp4, Tusc3, Txlnb, Txndc15,
Txnl4a, Tyr, Tyw3, U2surp, Ubash3b, Ube2f, Ube2g1, Ube2j2, Ube3a, Ubl3, Ubl4a, Ubqln4, Ubr1, Ubr3, Ubr7, Ubxn10, Ubxn2b, Uchl5, Unc13c, Unc13d, Unc93a, Unc93b1, Usp12, Usp28, Usp45,
Usp47, Usp8, Usp9y, UTP14C, Uty, Vamp3, Vangl1, Vangl2, Vash2, Vax1, Vcan, Vcpkmt, Vezf1, Vgll3, Vip, Vps26a, Vps35, Vps37a, Vps53, Vsig4, Vtcn1, Vwa3a, Wasl, Wdfy1, Wdr20,
Wdr26, Wdr7, Wee2, Wnk3, Wrn, Wtap, Xpo7, Xpr1, Rad51, Xrra1, Yaf2, Yeats4, Yes1, Ypel5, Ywhaz, Zbtb2, Zbtb38, Zbtb41, Zbtb8b, Zc3h12b, Zc3h14, Zc3h3, Zc4h2, Zcchc14, Zdhhc15,
Zdhhc16, Zdhhc20, Zeb1, Zeb2, Zfand5, Zfand6, Zfp106, Zfp14, Zfp24, Zfp280c, Zfp326, Zfp36l2, Zfp385a, Zfp46, Zfp462, Zfp536, Zfp592, Zfp618, Zfp62, Zfp664, Zfp704, Zfp74, Zfp740, Zfx, ZFY,
Zfyve26, Zkscan1, Zkscan2, Zkscan7, Zmpste24, Zmym2, Zmym3, Zmym4, ZNF180, ZNF189, ZNF192P1, ZNF282, ZNF483, ZNF570, ZNF674, ZNF747, Zscan12, Zscan29, ZSCAN31, Zswim1, Zswim4, Zxdc

Gene set: mmu-miR-669o-5p
